Organism: Canis lupus familiaris
Source: Gene Ontology annotations
Aspect: cellular component
Evidence codes: IEA electronic annotation

Genes annotated directly (3):
- DNAH11 (dynein axonemal heavy chain 11): located in, IEA
- ENKUR (enkurin, TRPC channel interacting protein): located in, IEA
- ODAD4 (outer dynein arm docking complex subunit 4): located in, IEA

GO term: 9+0 motile cilium
A motile cilium where the axoneme has a ring of nine outer microtubule doublets but no central microtubules (and is therefore called a 9+0 axoneme).
Identifier: GO:0097728
Synonyms: motile 9+0 cilium
Parent terms: is a motile cilium
